Organism: Mus musculus
Source: Enrichr library MGI Mammalian Phenotype Level 4 2024
Set type: genes associated with a phenotype
Resource: http://www.informatics.jax.org/

Genes (22):
- Elmo2 (engulfment and cell motility 2)
- Pik3r1 (phosphoinositide-3-kinase regulatory subunit 1)
- Trim63 (tripartite motif-containing 63)
- Magel2 (MAGE family member L2)
- Dnm2 (dynamin 2)
- Nr1d1 (nuclear receptor subfamily 1, group D, member 1)
- Myh4 (myosin, heavy polypeptide 4, skeletal muscle)
- Trim55 (tripartite motif-containing 55)
- Fkrp (fukutin related protein)
- Sgcg (sarcoglycan, gamma (dystrophin-associated glycoprotein))
- Itga7 (integrin alpha 7)
- Dmd (dystrophin, muscular dystrophy)
- Cav2 (caveolin 2)
- Chd4 (chromodomain helicase DNA binding protein 4)
- Dysf (dysferlin)
- Scn4a (sodium channel, voltage-gated, type IV, alpha)
- Mstn (myostatin)
- Tbc1d7 (TBC1 domain family, member 7)
- Plec (plectin)
- Des (desmin)
- Smn1 (survival motor neuron 1)
- Mmp14 (matrix metallopeptidase 14 (membrane-inserted))

Set: Increased Skeletal Muscle Fiber Size MP:0009399
